Transcription factor: CAMTA2 (calmodulin binding transcription activator 2)
Species: Homo sapiens
Database: ChEA3 tissue library, heart
Content: genes co-expressed with the factor in samples of this tissue

Co-expressed genes (300):
MAX, DAAM2, RGP1, WDR24, TXNL4B, TSPAN33, SEPTIN7P2, SLC24A3, SLC10A3, ACYP2, MPPE1, CWF19L1, ELK1, VMA12, LAT, STK10, WHAMMP3, TMSB4XP4, ZNF383, CCDC87, CTD-2521M24.4, AL353662.1, TPT1P9, CTC-281F24.3, TREML1,
ACTG1P12, RP11-248E9.7, JSRP1, GIN1, PPIL6, SRP19, FARSB, RHCE, ZNF789, POLR3G, VKORC1L1, TNFAIP2, INKA2, PPHLN1, STON2, RBM10, SLC35B1, BMI1, PARPBP, FAM117B, GTF2A2, TXNDC12, EYA3, CERT1, NPC1,
NUDCD3, ZNF384, DNAJB14, STMP1, MRPS16, CHTF8, STIM1, DNM3, VPS26C, KLF3, TMEM209, ZC3H6, CFAP69, HADH, EXOC4, MALSU1, IRGQ, WBP2, MAD2L1, RNF103, RNF169, H2AC6, OAZ2, GABARAPL2, ANK1,
PIAS1, ZNF252P, DDI2, SCYL2, FAM168B, FBXO38, RANGAP1, CHPF2, ABL2, TRIM13, GRK6, EHD4, ATG2B, TTC7B, H2BC18, NUP133, SP2, SLC35E1, TMX3, RXRA, RIOK3, EIF4E, TMEM258, PFDN5, LARP4B,
DIRAS1, NCOR1, G3BP2, PRKAR2B, HERC2, SUN1, CUX1, MTPN, NPAS2, PCSK7, ARID3B, KLC2, RIPOR1, WDTC1, SUN2, DENND2B, POLR2J3, GOLM1, DLGAP4, MAN2A2, PAQR5, TAP1, PPP2R5B, NOMO2, TXNRD2,
TEX261, PLEKHM2, RP11-274B21.3, YPEL3, SUSD6, KRT8P12, STUB1, LARP6, STEAP3, WHR1, DAGLA, NDST2, NTNG2, FAM78A, TEKT4P2, DOK3, ST6GALNAC6, CBY1, ABCB8, ABHD14B, IL15RA, FBXO31, CTA-963H5.5, MAP7D1, PELI3,
BAHD1, TMEM256-PLSCR3, CTNS, GRAMD2B, HSPA12A, ARL2BP, ZNF341, GABARAPL1, ACTN1, MCOLN1, AGAP2, IGFBP7, PSAT1, IDS, AC145212.1, ZSWIM8, OS9, KDM3B, TK2, LMO7, TNFAIP1, RIN3, TNFRSF14, ALOX12, IL12A,
CCM2L, RAI2, COG7, L3MBTL2, SP110, ANXA7, MPRIP, MROH1, ACAA1, PSMB8, POLD4, CCNQ, BHMT2, EOLA1, PSMF1, DEXI, BET1L, ZFP41, RPTOR, KCTD13, ZBTB4, KIAA1614, DHRS4, ZSWIM9, PGAM2,
OCEL1, NAA60, PODN, VIPR2, OPLAH, ARHGEF25, TCIRG1, PLA2G15, AGAP6, AP003419.11, HMCN2, ZNF593, MTLN, AC138969.4, MMP24OS, PXN, EOLA2, RPS2P32, AKTIP, MST1R, THTPA, LILRB2, PSMB9, CHMP6, SLC22A4,
CD59, ATF4, CH17-5A7.1, MFGE8, LMLN, VPS52, GDPD3, RNF185, JAKMIP3, ELMO2, NEURL4, VWA7, MAST3, GPR137B, AK1, CKB, GPAA1, WDR81, TRIM7, NRBP2, RCC1L, MNT, ZHX3, CTSD, LILRB3,
LGALS9, CLCN7, INCA1, ZBED1, GRIP2, EML3, KCTD11, RPS18P9, INTS12, GSTM2, DENND6B, EIF2B4, SLC25A34, JMJD8, TMEM62, APBB1IP, KCNQ1, SMCO4, DUXAP9, AL589743.1, CYP2U1, RAB1B, NDUFV2, MRPL46, GPS2,
VIPR1, PLB1, PDE4A, POMT1, LIMS1, TMEM35B, JAG2, PLEKHM1, FGF7, ATP6V0E2, LSM1, TMEM184B, PDE2A, RNF166, PRR16, LMOD1, MED27, SYVN1, FGF14, RP11-949J7.8, CD82, TPP1, TSLP, RP11-419C5.2, NINJ2
